# HEMATOPOIETIC SYSTEM

Organism: Homo sapiens
Source: Enrichr library TISSUES Experimental 2025
Set type: genes or proteins expressed in a tissue or cell type
Resource: https://tissues.jensenlab.org/Search

Genes (1006):
DNMT3B, DPPA2, ARL4C, TAGLN3, SLAMF7, MX1, NR6A1, EIF4H, CES5A, SEC14L2, PCDHB8, CYTH4, GPRIN1, NLRP11, STRA8, BICDL2, HNRNPA3, MTA2, PPM1G, BTG2, RACGAP1, NMNAT2, CD84, RGPD5, WBP2NL,
TSG101, ATXN3L, WARS1, CTSE, FSIP1, SLC1A7, IVL, CFAP57, MKX, ICA1L, EIF3G, NXNL2, FAM186A, TAS1R1, KHDC3L, FLOT1, TP53INP1, ATM, H1-1, PLEKHO1, HNRNPA1L2, FUBP1, CYFIP1, HBA1, DNASE1L2,
RORC, WNT3A, APOE, FRMD4A, POU2AF1, RPS8, FBL, ESYT1, ZMAT1, GCC2, GOT2, LENEP, MNDA, FAT2, OTP, ENTPD8, DAZAP2, OR10Q1, GPR3, DEFB127, SPI1, PAICS, LGI1, RAB8A, ENO1,
RNASE9, C1QL2, UBA2, ZNF532, SLC12A1, PLAAT5, TALDO1, NOLC1, MDH2, TAGLN2, HNRNPH2, LY96, ANP32B, KHSRP, MTCH2, PDCD1, CYTIP, GPR65, PPP1R14D, TAAR1, PPIAL4A, DERA, RPL6, NPM1, UHMK1,
ABCG8, ITGB2, TFF3, ETV4, CSDC2, ROBO4, ADAM10, ILF2, RPS18, SIGLECL1, ASCL4, ANKFY1, ZYX, USH2A, OR51A7, CD83, XRN2, MGAT4D, TULP2, KRT26, SYNPO2L, GUCA1B, PSMC2, ARL6IP5, SF3A2,
LIFR, CTLA4, MEX3C, LTBR, PITX1, MDFIC, CT83, ERP29, RPS2, FGA, RNF213, RPS12, ILF3, ADAMTS10, FST, TMEM145, LRRC26, TUFM, DNAJB1, APMAP, CARS1, MRFAP1L1, NFE2L1, PIM2, ITGA8,
INHBB, GMNC, FGFBP1, NPS, VWF, ECHS1, SLC6A14, RAD21, PARP4, FAM133A, BTN1A1, ATP6V0E2, ADNP, FOXD3, GALNT9, OR1Q1, MTNR1A, DCTN2, FAXC, DEPDC7, EIF4G1, PRDX1, CNGB1, ADD3, ARID1B,
ABCC6, PLA2G4E, MX2, PDZRN4, HLA-A, CRNN, TMEM252, NHSL3, MDH1B, SIX2, TMEM119, TNFRSF1A, MCIDAS, GLIS1, NEURL1, TLL2, TPM2, DCAF4L2, IFNB1, ZCCHC13, ZC3H4, CGREF1, WEE2, NXPE3, RPS6KA2,
FNBP4, TXNRD3, PLK2, AQP3, MOAP1, NDUFA9, ILDR2, ASB10, PLCG2, PRL, MKRN1, SPDYE3, LGI3, ARPP21, CCL7, DEK, SAFB2, STK26, RESP18, SUB1, BASP1, SPINK6, VCP, PCDHB5, GPR52,
KDM1A, RPS3, FUS, HBQ1, CD163, TEX14, B3GALT1, PSME1, RTEL1, PRR5, NOBOX, SERF1A, RTP5, ADGRF4, CXCR5, RIC1, PACSIN2, FLOT2, PHAX, NONO, PMP22, GTF2I, G3BP2, GP5, TSPAN7,
NUP107, HNRNPAB, SLC4A1, APBB3, CD22, GJC3, POTEM, TKT, ATN1, NME2, OR6P1, P4HB, PARP15, RASL11A, FAM163A, SLC35F4, HOXB9, CTR9, CIMIP2A, DEFB121, CHCHD3, TRIM49C, HNRNPK, GNA13, TMEM215,
CTSV, POLR2B, LOXHD1, KRI1, MMD, ECRG4, NUP50, GGT6, RPS5, SORCS1, GAR1, RPL19, CPSF6, RPL36A, RHBG, EMP1, HIF1A, FYRD1, EIF3F, KRT27, RIPOR2, SMCHD1, TENT4A, VOPP1, SCTR,
ADAM29, RFTN1, HNRNPL, EIF3E, ADIPOR1, S100A7, SINHCAF, DHRS7, PTPRJ, MFSD6L, DDX46, LHX1, EYA2, BEX3, CACNG5, CTRB2, GARS1, SERPINA9, SLC22A24, TLR2, FLNA, KRT77, NFKB1, ASNS, ADAMTSL5,
CD1C, JAK1, LRPPRC, THSD7B, IDH2, CACNA1E, ARL15, NUP160, TRPC3, HTR1D, G3BP1, XKR3, SEC31A, SYNCRIP, TFDP1, CNTN6, DOCK2, GALNT8, CAPZB, PRCP, TMEM129, RECQL, ZNF497, FGF9, TMEM176A,
CCDC167, SPX, AEBP1, H4C7, KRT13, CCL4L2, IER3, HYAL2, GPR137, SKAP2, JPH3, CCT5, DCHS2, IFNGR2, ADA2, HSPA1A, RPSA, LIN28A, A2ML1, SWAP70, SRRM4, FKBP3, FAM20A, NDUFB10, SHISA6,
FSTL4, LRRC73, RAB26, SPINK5, CAV2, HSPA1B, PSMB2, PROM2, RCSD1, IL16, BIN2, CCT7, EIF5, ASTL, JDP2, TLN1, FNBP1, MANF, PDZK1IP1, PSMA3, NCF4, PRPF40A, MAGED1, FGF18, PLA2G6,
ARV1, ZFC3H1, DKK1, PCDHB12, SP140L, PRPF19, RGS2, SF3B1, GHSR, CHP2, ARHGAP24, EIF4A3, RPL10A, HDGF, PDE3B, ARHGAP15, OR10X1, RAPGEF5, KRTAP8-1, WNT7B, GRHL2, IZUMO3, TRIML2, TRPM1, ELOVL4,
RNF182, SNAP23, COLEC10, NRDC, KRT84, SRSF2, RSF1, KRT75, SLC6A7, KRT6A, UCN, TMED9, OVOL3, ZCWPW2, SMIM15, HBZ, SARS1, BTK, CALHM3, MSX2, CCDC198, DCAF12, KANK4, PXT1, PMVK,
CAPN10, CDH20, REG4, IRAG2, OR51T1, AMZ1, EZR, FMO1, POPDC3, SEC16A, RTRAF, DBNL, EHF, MAN2B1, TTBK1, ABHD16A, KCNQ3, PKM, GIMAP4, FOS, SDR16C5, SLC24A5, CKS2, TCEAL8, HMGB1,
LEMD1, KLHL31, OSBPL8, SF3A1, P4HA1, MCM3, SYT5, LSP1, SAFB, CHRDL2, CCDC172, ITGB1, DYSF, MUC6, S100A5, MYOG, AKAP13, KLRG2, HBA2, NFKBID, SPRR1B, RRH, PLEKHA2, IL7R, GPR139,
TLX3, ALDH9A1, C1QTNF2, PSMB1, DRAXIN, TMEM156, PROKR1, PRKACG, JKAMP, NFE2L2, MPHOSPH8, CHD4, CMA1, CCAR1, PAQR5, DMRTA1, CD52, GLYATL2, HSP90AA1, CIMAP1B, LTB, DNMT1, SEPTIN7, DAPL1, ARRB2,
PCSK7, IL36A, RPS3A, ATP5PO, USP47, ADAM7, LPXN, KLF17, CRLF3, GLG1, PIK3AP1, IRX6, SF3B3, CPXM2, TNFSF13, ARHGAP25, SNX31, SMARCD2, SYK, SCUBE3, TEX22, ARPC3, RFPL4A, FNIP1, KRT6C,
RHOC, EPB42, CDH26, TMEFF2, BRD2, LBR, OLR1, GATA4, HS6ST1, NRIP3, DYNLL2, GRK7, ACTR2, TAF15, SAXO5, HNRNPM, OR6F1, KLHDC9, ATIC, EEF2, BHLHA9, TPSAB1, CBY1, APOB, ADGRL4,
IRX1, CYP26C1, SRRT, CALY, PNRC2, LDHC, LKAAEAR1, SLFN14, TRIM10, UGCG, CCDC92, GAPT, ATP5F1A, KRT2, ANXA1, HDGFL2, TM4SF18, USP17L2, NID1, HSP90AB1, VWA2, GIMAP1, EFHD2, AHSA1, KDM2A,
IZUMO2, COTL1, GDI2, CAPRIN1, MCM5, KRT37, RNF20, NODAL, LTA4H, TMEM233, DGKA, FRMPD2, TNFRSF25, BLCAP, ADAMTS20, DCC, DRD1, BUB3, FABP4, KPRP, TMEM14B, YWHAZ, SART3, AKIRIN2, ITGAM,
SUN2, SH3KBP1, NAGK, BCLAF1, FAM53A, LMNA, OR2K2, TNFSF18, AQP11, APOBR, RPS7, HLA-C, RAET1E, HNRNPU, DUOXA1, PSMC5, TMEM59, GOT1L1, EIF3CL, MRGPRD, CAP1, ZNF32, UBASH3B, MTUS2, KCNJ6,
KRT12, BACE2, PRR15L, RBP5, RNF19B, PSMD4, DHX9, SLC17A3, NR2C1, ATP2A2, ADGRL2, PPIB, LCP2, GPR31, SAMHD1, RAP1GAP, OR4N4, AP1M2, DOK2, KTN1, STX7, TERB2, SYT6, RBL2, CLDN20,
RGPD2, NDUFA10, NDUFV1, SPMIP9, HLA-E, SPATA12, DDIT4, FABP3, ATP5PD, RASGRP1, LPO, GPR45, PTPN2, TACSTD2, IQGAP1, NUCB1, FCAMR, FANCA, ATP6V0E1, PIWIL3, OR10S1, XRCC6, PLIN3, SARNP, S100A8,
TMEM178A, TUBA3D, UCN3, PAGE1, ARHGDIB, TFAP2C, LMAN1, IARS1, FLG2, COL25A1, ZNF775, PTPRC, COPS5, ALLC, NOP58, HNRNPLL, H2AC12, NXPH1, EIF2S2, HTATSF1, TMPRSS3, PSPN, RBM5, RPS13, CDC42SE1,
LMNB1, COXFA4L2, TCN2, MLEC, SRRM2, METTL23, PCSK4, EMILIN1, ADAM21, PPIAL4G, EIF3B, TPO, CYFIP2, SON, TRIM25, HLA-B, STAC, STAC2, SEPTIN12, MSLN, RTL4, USP14, WIPF1, TMPRSS13, AARD,
RNASE4, TMIGD1, CAVIN2, IL36RN, HCRT, RLN3, SMARCE1, EIF2S3B, TRIM67, COX4I1, ABCF1, FBXL5, IL31, ZNF358, SEPTIN9, ANXA11, CANX, POTEB, NEUROG2, ASAH1, SPTBN1, SRSF1, CMYA5, EXT1, TRPM7,
UGP2, SLFN5, NELFCD, CCDC3, HDAC2, SLC30A2, EIF2S1, SSMEM1, ZC3H18, GOLGA2, TNPO1, SYPL2, IER5, KRT74, TRABD2A, DRICH1, HARS1, NELFE, ZMYND10, AHSP, OR2D3, PCDH17, CXCL6, BCL2L2, EFCAB6,
TYMS, GMPS, CAPZA2, WBP1L, PPEF2, ATP6V0A4, CCDC42, ALAS2, DLX4, INPP5D, TEX19, PDZD11, SSRP1, BARHL1, NUDC, MEIG1, SLC4A9, GLYR1, IL12RB1, RTP2, KRT36, NOTCH4, LHX6, LIMS4, ARHGEF16,
KRT6B, LRPAP1, ULBP3, GSC2, PALM2AKAP2, OR8K1, IGSF11, BPIFB6, SF3B2, VASP, HNRNPA2B1, SCAND1, ADIG, GRIA1, AGBL1, SRP72, TSNAXIP1, TGM5, NDUFS1, H1-6, EIF3M, GPSM3, SNRNP40, HTR1E, PNPLA8,
H1-2, MCHR1, AQP9, MAJIN, SNAPC3, DQX1, OXCT1, SLC51B, HCLS1, ANKRD49, VPS51, RCC2, SALL1, FXYD5, DDX3X, RTP3, OTOP1, UBD, COPRS, AKNA, RBMXL2, CDHR4, SOX2, OSTF1, PHLDA2,
FGF5, SRRM3, ARPC1A, EVL, ABCE1, PTPN5, COPS3, APOL5, CFAP299, MAB21L3, DRD2, KPNB1, DDX39B, PRMT5, RNF43, LAP3, HNF4G, GSDMC, CYTH1, C4B, GNAI2, CRYBA2, VIM, MAGEA11, PTPN6,
IFI16, DSTN, CTRB1, ZNF474, TRIB2, TMPRSS11B, GAPDHS, CORO1C, KCNG3, SLC71A1, SHH, CEBPZ, FFAR3, GLI2, POMP, IMPDH2, SERBP1, DCAF6, PSME2, MYO15A, FEN1, WASHC2A, COPA, DBX1, CLDN1,
WDR86, PNN, EIF4A2, TAGLN, RAN, MDM2, DDB1, KLRB1, SLC25A38, PLEKHB2, RPS6KA6, WDR82, OR6K3, UBALD2, CARTPT, AICDA, SEMA5B, KARS1, CABP5, RSPH14, KRT28, HNRNPD, PCLAF, PLAAT4, LNP1,
BCAS2, RPL5, RPS19, PDE11A, PPT2, SLC9A4, DDX50, USO1, ZC3H15, CHRFAM7A, LRRC74B, SQOR, FNDC11, MCCD1, NDN, HOXB6, EIF4A1, ADM, MN1, MARCHF10, GPR84, FKBP15, CKS1B, DISP3, KHDRBS1,
IL10RA, KRT3, SPECC1, DISP2, AP2A2, TLX1, NAP1L1, TSPO2, ABI3, BHLHE23, PPP6C, SCGB2B2, AATF, TRAF3IP3, EPC2, KLHL9, OTUD6A, CD2AP, STAT1, KRT19, STRC, LRRC72, TMEM74, HSPA9, RFPL4AL1,
STAT6, PRSS8, ECH1, HSP90B1, NCR3, TFAP2A
